GO term: asparagine transport
Species: Rattus norvegicus
Database: Gene Ontology annotations
Description: The directed movement of asparagine, alpha-aminosuccinamic acid, into, out of or within a cell, or between cells, by means of some agent such as a transporter or pore.
Identifier: GO:0006867
Parent terms: is a neutral amino acid transport; is a carboxylic acid transport; is a nitrogen compound transport
Child terms with annotated genes: L-asparagine import across plasma membrane (1)
Aspect: biological process
Evidence codes: IBA biological aspect of ancestor; IDA direct assay; IEA electronic annotation; ISO sequence orthology; ISS sequence or structural similarity

Genes annotated directly (3):
- Slc38a3 (solute carrier family 38, member 3): involved in, IDA PMID:10823827; IDA PMID:19596860; IBA; IEA; 1 more
- Slc38a7 (solute carrier family 38, member 7): involved in, ISS; IEA; ISO
- Slc38a9 (solute carrier family 38, member 9): involved in, ISS; ISO

Genes annotated directly: involved in, IEA (5):
Slc38a1, Slc6a15, Slc38a4, Slc38a5, Slc38a2
